Organism: Xenopus tropicalis
Source: Alliance of Genome Resources disease annotations
Evidence codes: IEA electronic annotation

Associated genes (1):
- eif3f (eukaryotic translation initiation factor 3 subunit F): implicated via orthology, IEA based on EIF3F (Hsa)

Disease: autosomal recessive intellectual developmental disorder 67
An autosomal recessive intellectual developmental disorder that has material basis in homozygous mutation or compound heterozygous mutation in the EIF3F gene on chromosome 11p15.
Identifier: DOID:0081228
Synonyms: EIF3F-RELATED CONDITION; Mental Retardation, Autosomal Recessive 67; MRT67
Parent terms: is a autosomal recessive intellectual developmental disorder
